acetolactate synthase activity (GO:0003984)
Mus musculus, miEAA, GO Annotations indirect mature

microRNAs (3):
mmu-miR-3971, mmu-miR-877-5p, mmu-miR-9-5p
